Gene set: DNA-templated transcription, initiation (GO:0006352)
Species: Saccharomyces cerevisiae
Database: YeastEnrichr library GO Biological Process 2018
Set type: genes annotated to a Gene Ontology biological process

Genes (25):
- RRN3 (rDNA-binding RNA polymerase I transcriptional factor)
- RPB4 (DNA-directed RNA polymerase II subunit RPB4)
- TFA2 (transcription factor TFIIE subunit TFA2)
- RRN11 (Rrn11p)
- TFG2 (transcription factor IIF subunit TFG2)
- MTF1 (RNA polymerase specificity factor)
- TFG1 (transcription factor IIF subunit TFG1)
- RPC17 (DNA-directed RNA polymerase III subunit RPC17)
- TOA1 (transcription initiation factor IIA large subunit)
- DST1 (transcription elongation factor DST1)
- BDP1 (transcription factor TFIIIB subunit BDP1)
- RPB9 (DNA-directed RNA polymerase II core subunit RPB9)
- BRF1 (transcription factor TFIIIB subunit BRF1)
- RPC31 (DNA-directed RNA polymerase III subunit C31)
- TOA2 (transcription initiation factor IIA subunit gamma)
- SSL2 (TFIIH/NER complex ATPase/helicase subunit SSL2)
- TFC3 (transcription factor TFIIIC subunit TFC3)
- SRB4 (Srb4p)
- RRN7 (Rrn7p)
- SSU72 (RNA polymerase II subunit A C-terminal domain phosphatase)
- TAF14 (TATA-binding protein-associated factor TAF14)
- RRN6 (Rrn6p)
- RPC25 (DNA-directed RNA polymerase III subunit RPC25)
- TAF2 (transcription initiation factor TFIID subunit TAF2)
- RPB7 (DNA-directed RNA polymerase II subunit RPB7)
